# postsynaptic cytoskeleton

Organism: Mus musculus
Source: Gene Ontology annotations
Aspect: cellular component
Evidence codes: ISO sequence orthology

The portion of the cytoskeleton contained within the postsynapse.

Genes annotated directly (1):
- Marcks (myristoylated alanine rich protein kinase C substrate): is active in, ISO

Further genes annotated to more specific terms (27):
- Myo5a (myosin VA)
- Actn2 (actinin alpha 2)
- Filip1 (filamin A interacting protein 1)
- Actb (actin, beta)
- Cttnbp2 (cortactin binding protein 2)
- Syne1 (spectrin repeat containing, nuclear envelope 1)
- Septin7 (septin 7)
- Actg1 (actin, gamma, cytoplasmic 1)
- Myo9b (myosin IXb)
- Nefl (neurofilament, light polypeptide)
- Myo6 (myosin VI)
- Sptbn2 (spectrin beta, non-erythrocytic 2)
- Nefh (neurofilament, heavy polypeptide)
- Dbn1 (drebrin 1)
- Abi2 (abl interactor 2)
- Itsn1 (intersectin 1 (SH3 domain protein 1A))
- Nefm (neurofilament, medium polypeptide)
- Myh10 (myosin, heavy polypeptide 10, non-muscle)
- Actn4 (actinin alpha 4)
- Ppp1r9a (protein phosphatase 1, regulatory subunit 9A)
- Myo5b (myosin VB)
- Itpka (inositol 1,4,5-trisphosphate 3-kinase A)
- Cttn (cortactin)
- Kptn (kaptin)
- Ina (internexin neuronal intermediate filament protein, alpha)
- Fam107a (family with sequence similarity 107, member A)
- Actn1 (actinin, alpha 1)

Identifier: GO:0099571
Parent terms: is a cytoskeleton; part of postsynapse
Child terms with annotated genes: postsynaptic actin cytoskeleton (21); postsynaptic intermediate filament cytoskeleton (4); postsynaptic spectrin-associated cytoskeleton (1); postsynaptic septin cytoskeleton (1)
